# upper jaw molar dental papilla

Organism: Mus musculus
Source: Alliance of Genome Resources curated wild-type expression
Aspect: anatomical structure

Genes expressed here (18):
- Appl2 (adaptor protein, phosphotyrosine interaction, PH domain and leucine zipper containing 2): (TS23, RNA in situ) PMID:21267068
- Barx1 (BarH-like homeobox 1): (TS24, RNA in situ) PMID:7669690; (TS22, RNA in situ) PMID:12489161; 2 more
- Crabp2 (cellular retinoic acid binding protein II): (TS23, RNA in situ) PMID:1663469
- Dkk1 (dickkopf WNT signaling pathway inhibitor 1): (TS24, RNA in situ) PMID:38274045; (TS25, RNA in situ) PMID:38274045; 1 more
- Ncam1 (neural cell adhesion molecule 1): (TS22, RNA in situ) PMID:12489161; (TS23, RNA in situ) PMID:12489161
- Pcna (proliferating cell nuclear antigen): (TS26, immunohistochemistry) PMID:18082678
- Ppp3ca (protein phosphatase 3, catalytic subunit, alpha isoform): (TS27, RNA in situ) PMID:22984995
- Ppp3cb (protein phosphatase 3, catalytic subunit, beta isoform): (TS27, RNA in situ) PMID:22984995
- Ppp3r1 (protein phosphatase 3, regulatory subunit B, alpha isoform (calcineurin B, type I)): (TS27, RNA in situ) PMID:22984995
- Prnp (prion protein): (TS26, immunohistochemistry) PMID:21083616
- Prrx2 (paired related homeobox 2): (TS23, RNA in situ) PMID:9403116
- Ptch1 (patched 1): (TS23, RNA in situ) PMID:34353359
- Ptch2 (patched 2): (TS23, RNA in situ) PMID:34353359
- Rbp1 (retinol binding protein 1, cellular): (TS23, RNA in situ) PMID:1663469
- Slc26a1 (solute carrier family 26 (sulfate transporter), member 1): (TS26, RT-PCR) PMID:39508796
- Slc26a2 (solute carrier family 26 (sulfate transporter), member 2): (TS26, RNA in situ) PMID:39508796; (TS26, RT-PCR) PMID:39508796
- Sost (sclerostin): (TS22, RNA in situ) PMID:38274045; (TS25, RNA in situ) PMID:38274045; 1 more
- Zfp354c (zinc finger protein 354C): (TS24, immunohistochemistry) PMID:12070276

Identifier: EMAPA:18303
Parent terms: is a upper jaw tooth dental papilla; is a molar dental papilla; part of upper jaw molar mesenchyme
